Organism: Homo sapiens
Source: Harmonizome dataset GO Biological Process Annotations 2025
Set type: biological process
Association: gene-biological process associations from curated gene annotations
Measurement: association by literature curation

Genes (1):
PTCH1

Gene set: neural plate development
The process whose specific outcome is the progression of the neural plate over time, from its formation to the mature structure. The neural plate is a flat, thickened layer of ectodermal cells. The underlying dorsal mesoderm signals the ectodermal cells above it to elongate into columnar neural plate cells. The neural plate subsequently develops into the neural tube, which gives rise to the central nervous system. (Gene Ontology, GO_0001840)
Link: http://amigo.geneontology.org/amigo/term/GO:0001840
